Organism: Homo sapiens
Source: DIANA-TarBase v9 (part 1 of 2)

Targets supported by CLASH (2):
XYLT2, TM9SF1

Targets supported by CLASH, HITS-CLIP (1):
- KDM3A (lysine demethylase 3A)

Targets supported by CLASH, HITS-CLIP, PAR-CLIP (4):
- MAP4K4 (mitogen-activated protein kinase kinase kinase kinase 4)
- RNF139 (ring finger protein 139)
- SLC30A4 (solute carrier family 30 member 4)
- TOPBP1 (DNA topoisomerase II binding protein 1)

Targets supported by CLASH, HITS-CLIP, PAR-CLIP, qCLASH (5):
- KPNB1 (karyopherin subunit beta 1)
- SPEN (spen family transcriptional repressor)
- SRCAP (Snf2 related CREBBP activator protein)
- SYNGR2 (synaptogyrin 2)
- ZFP36 (ZFP36 zinc finger CCCH-type)

Targets supported by CLASH, HITS-CLIP, qCLASH (5):
CHST11, DBNL, HMGA2, RHOB, SLC2A1

Targets supported by HITS-CLIP (2586):
NUDT12, MAPK9, NBEAL1, DERPC, SCAI, PER2, RBP7, MRPL1, FANCL, FAM120C, LRRC4, SRFBP1, THRB, ATAD2B, CDC14C, CD55, TLK1, LY75-CD302, ARFGAP1, GRIA2, CNOT9, MTIF2, SAMD4A, MAPT, RGMB,
TRIM39, APC2, BRF2, FRY, SMIM3, NCKIPSD, DCUN1D1, SCML2, UBE2K, SYT16, CRIPT, SUGP1, KLHL1, ABCC9, TDG, WDR43, GTF3C5, L1CAM, GALK2, ZNF687, NAA25, NIPA1, SPAST, CCSER2, SKA2,
GABPB1, EVI5, ONECUT2, MEF2C, PPFIA2, SVEP1, SEMA3B, TLCD4-RWDD3, SCGN, LRP1B, JAK2, KIF16B, GRIA4, NFYB, PCDH19, METTL3, PRKAB2, MICALL1, SLC32A1, ULK2, GMDS, SETD6, SYF2, LIPT1, PDE4B,
OSBPL1A, CXCR3, SLMAP, CLCC1, MICU3, EPHA5, BUD13, LRP2, TENT2, ATXN7L3, GP5, COG5, LGALSL, ACAP2, TAF11, NOVA2, AMBRA1, PRKACB, SH3RF1, CNBD2, PCDHGA5, BAP1, WTAP, CEP295, DCLRE1A,
MTOR, CPA4, NDUFA5, RCHY1, ABLIM2, NFXL1, TRAPPC9, PCDHGA12, NANOS1, ZNF577, MRPS30, SEPTIN6, COPG1, NABP1, MDN1, MARCHF2, KIF13B, PI4KB, NLGN1, TMEM183A, SYNPR, ENSG00000289517, HTD2, ADH5, FAT3,
HECW1, AFG2A, CFH, MAP7, GPM6A, NLN, RAD51, ZMYND8, FBXL18, P4HA1, EFNA3, BRSK1, MAP2K1, ENSG00000285932, ZNF623, EMD, ASTN1, CDS1, TRAPPC11, AMER2, STK38, FBXO38, GABPA, TVP23B, FASTKD2,
ENSG00000272822, PTPN4, PHIP, CYLD, PEX7, ZNF189, PGRMC2, PGAP1, POLR2K, EXT2, RBM7, ALDH6A1, TESPA1, WIPF1, UGP2, INSM1, RND1, FAM204A, MED6, ASTN2, GPR84, ZBTB16, NDUFAF7, SLC17A7, FBXL5,
POR, FCRLB, TCAIM, CXXC5, VPS50, SAFB2, SLC11A2, CCDC183, RAPGEF4, FBXO28, PDLIM3, NUAK1, NYAP2, DPF3, CCDC171, MYBL1, VDAC3, PTGR3, GALNT1, NECAP1, KAT2B, LPIN3, PCDHB11, PRKAB1, AFAP1,
WASHC4, XAF1, EIF2AK4, NCEH1, UHRF2, USP51, CENPI, SGTB, RAPGEF6, THNSL2, DTNA, LIFR, CBLN4, GM2A, PCSK2, PDCD6IP, ESRRG, TRMT61A, VSNL1, ANKRD22, SLC25A46, PCYOX1, KLHL7, LRRC7, GABRB2,
MYORG, KNL1, DNAJB1, STIL, ZNF18, AGPAT4, RNF180, SLC60A1, TAMM41, RELCH, ALDH18A1, ALMS1, SLC9B2, CHKA, TM9SF2, LRRFIP1, MECOM, TFCP2, SEMA5A, ACAT1, PDGFA, RTN1, MTF2, BCL2L1, PIGO,
UQCC1, NDC80, LIN54, PTCH1, SLC4A4, SMC6, ENAH, NUDT15, MYO19, INTS2, PRORP, ENSG00000258790, TRIM52, ADAMTS8, PDZD8, CDK12, GSS, ARMCX3, PTK2B, RAB29, MAGT1, CLIP4, ST8SIA3, PPM1L, MRPS10,
HMCN1, ENTREP3, NDST2, UQCRB, IRF6, PAN2, TMEM236, CUL4A, ENSG00000288683, P2RX4, SPPL2B, SPOP, PCP4L1, TNR, MAP2, EXOC1, C1GALT1C1, RPS6KA2, ACP2, GDF10, MAPRE2, TRIM44, DHX57, PCDHA10, DNAJA1,
MBNL3, STAM, SLC9A6, KDM1A, COL1A1, ADCY2, MOGS, ZNF326, LMO3, FBXO34, MSH2, HS3ST3B1, SLC43A2, DGKE, ATG4C, SORCS3, CNEP1R1, ARFGEF2, ADGRF5, CD248, RABGAP1, CDON, PCDHA1, NCOA2, FAM199X,
FAM117B, MMRN1, FANCA, GOPC, RNF2, VPS41, EOGT, TRMT1L, CIRBP, ZMIZ1, SLC4A8, SH3D19, DYNC2I2, RTTN, PKHD1, LRRN2, KLF6, GPHRA, COX19, CEP43, KALRN, ATG14, SIK3, DORIP1, STMN4,
POU3F4, TAF4, ZNF536, SLC1A3, SLC23A2, TRAPPC2, MBD5, PIKFYVE, RRN3, SLAIN2, DGKG, BMAL2, TEX10, SUGP2, SOWAHA, B3GALNT1, ABCF2, GJA1, EZH2, EIF4ENIF1, GMPS, ARHGEF9, SLITRK4, SLC6A1, ATRX,
PGBD5, SS18L1, APLF, TRAPPC4, COQ10A, EIF3J, ZKSCAN8, PEX1, PLCD1, GRWD1, RIN2, CCDC102B, CD81, ZCCHC24, XPNPEP1, NISCH, ENSG00000256646, USP7, PPM1H, ANAPC7, ALPL, KIAA0825, PEX3, FDPS, ENSG00000125695,
C9orf40, ZMYM4, CTNNBIP1, FOXQ1, INIP, ADAM28, FADD, RANBP6, PGM2, ENSG00000268361, UBA1, DBT, PPP2R5A, ZDHHC17, MLF2, SNX16, PITRM1, PALLD, DLG2, ASXL3, CCDC85A, DGKI, ENSG00000213204, SYNGR3, A2M,
MOSPD2, ENSG00000284946, GLDN, ENSG00000285625, APH1B, GIGYF2, SCN8A, MED12, MSL3, KCNJ3, COQ7, SMC2, NCAN, EPHA4, TRPS1, EFCAB11, CACHD1, ENSG00000272916, EFS, OSBPL3, CTBP2, BEGAIN, PHGDH, ENSG00000284820, YPEL4,
PLSCR1, FAM8A1, MAMLD1, ITIH5, NNAT, NOG, DGKB, KIF2C, ANO4, HSF2, NUMB, RIMKLA, ZNF711, ANKRD13C, PCDHGA8, TRANK1, EXOC5, LONRF2, PDE1A, NDST3, OCLN, MAGEL2, NRCAM, ARGLU1, SEPTIN7,
TVP23C, CELA3A, SST, STXBP5, NAA15, PCDHGB4, RUNDC1, SLC40A1, COL14A1, OLIG2, ZBTB34, PIP4P1, IQGAP1, ARID4A, DLGAP1, PTGS1, DKK3, APOB, SEC61A2, ENSG00000288698, GRIN2A, ZFP3, IFT88, TNFRSF11B, KCNRG,
MCFD2, GREB1L, PRRT2, GOLPH3, ZXDB, KDM1B, NSG1, PDK3, SERPINA1, GLT8D1, RNF146, CIP2A, RTN4RL1, SAMD12, ST3GAL6, ARL6IP6, PIK3CB, RNF34, SOX7, ANXA1, PHAX, RNF216, UBXN8, SELENOH, SLC31A2,
FKBP3, FKTN, KLHL31, NPY1R, NTMT1, SRRM4, COL21A1, MTRF1, KIF3B, PALS2, TUBB6, MAN1A1, LRRN3, CALN1, SCAF8, LSR, SLITRK3, SEZ6, CPLANE1, CSTF2T, MRTFB, LRRC28, NDUFAF3, UNC5D, CDK19,
PDS5B, ARHGAP12, WDR26, ENSG00000270149, PROS1, PAK5, RARG, LRMDA, SLC35F3, PCDHGA6, MTHFD1L, TMEM63A, REEP1, SLC39A6, PHF2, XRCC1, OLFM1, NUP160, CCDC34, EXTL1, YTHDF3, TRIM41, MIMS2, GPR173, RBSN,
IDH2, EMP1, KLF9, UAP1, ENSG00000255835, SMARCAL1, MYBPC3, POLR3A, SMURF1, FITM2, PCSK7, TMEM170A, POLR3D, NCAPG, RNF20, GLT1D1, STK24, MKRN1, FAIM2, CRELD1, PCGF3, HOOK3, PCDHA12, VLDLR, GAP43,
CDC42SE2, TCF12, PCDHGC3, PPM1K, RAB6B, VAPA, UTP14C, ENSG00000283782, ZDBF2, GPR75, FUT9, KMT5C, ABI2, PCDHGA3, STX16-NPEPL1, JAM3, EP400, RAB5A, ENSG00000285953, NSF, LPCAT2, PER3, ENSG00000273217, DNAJC10, TECPR2,
LYST, STMN2, PCDHGA7, BLTP3B, RIMS2, DMXL1, KIF22, PAK3, MYT1L, PPM1F, GNB4, HERC6, SPATA6L, KIF3A, MAGI1, PAPLN, CDIN1, CFAP251, ROCK1, PEX13, CTBP1, TDP2, PGBD4, WDHD1, TEP1,
OTUD3, PAPSS1, PDGFC, NEDD1, COX6C, SENP8, ADAMTS9, SENP7, WDR47, SGCB, NGF, KIAA0408, H1-10, SEC23A, ATXN7, MEN1, SPATA13, PREP, NLGN4X, OSBPL11, CECR2, ZFAND4, UROD, BTBD8, SLC4A10,
RNF214, LDLRAD4, PRMT9, TRPM3, DAP3, CELSR2, ENSG00000255330, PPP4R4, SHISAL1, CHCHD5, KLF11, PHB2, SLC16A14, AFG1L, SMS, HEATR5B, SPRYD4, PLPPR4, ADAM10, ZMYM1, APOO, CACNG5, LTAP1, ARHGAP40, PRR11,
MAPK4, ANKRD27, BST2, ECT2, ADGRL3, TTLL5, MID1, ARNT2, TOR1AIP1, SCRN3, CACNA2D1, MBTD1, SLC5A6, SYN2, BCL2L2, CHMP5, GAD2, TAGLN3, GPR137B, CRBN, ADRB2, HS6ST2, ANKRD10, MVD, RNF168,
SGIP1, S100PBP, STRN, ZNF382, CD47, ZC3H11A, ENTPD6, CELA3B, TMEM132B, USP45, RRP9, LCMT2, INA, PDE3A, ENSG00000258529, EDNRB, MCF2, PAPSS2, SLC46A1, PPIAL4C, NALF1, MARCHF9, HEATR5A, CDC42BPB, PKN2,
PRR7, CCT6A, RALA, SMC5, NARF, SYT1, TP53RK, IL1RAPL1, MN1, OLFM3, SLC6A14, DHX29, DIXDC1, DARS1, BMP6, SPTSSB, MPHOSPH9, C1orf56, TM4SF1, BICRA, TMTC1, LRBA, RIMKLB, DDX17, AMER1,
SCCPDH, RAB40B, PCDHA5, DNAJB5, HIF1AN, ACTR1A, GPRASP3, SOCS6, DUSP26, COL4A4, PCDHA6, TMEM237, PATJ, SYNM, GPR22, KIAA0232, VWA8, AGO3, SS18, PIP4K2A, OPA1, TRIT1, SERPINE2, SCAMP1, NXPE3,
FABP3, NIBAN1, PLXNA3, RNF141, PPP1R12B, CAMLG, ZNF644, POMT1, BLOC1S5-TXNDC5, GLRA3, WNT9A, THY1, LRRC4B, FUBP1, DMRTA2, LRP1, SLC2A12, KRAS, WNT5A, ITGA7, DDHD2, DGCR8, PPP4R3B, DPP8, PCDHA13,
TIMP3, WDR44, PLXNB1, N4BP2L1, SRBD1, DRD1, ABR, CLVS2, NCAM1, CDH11, PAK1, DCUN1D3, MATR3, TMEM47, WDR75, KBTBD4, BAK1, PDLIM5, CLASP1, EGR3, ARMC8, PCDH18, TMEM131L, UBA6, BRI3BP,
SELENBP1, ENSG00000255639, PCDHGA11, CD302, ACTR3, H2BC4, PCDH17, LYPD3, GLMP, CNOT11, USP36, ATP2B1, PAX9, GPD1L, AK6, SALL3, GPX3, GRIA3, NETO2, USH2A, NUP205, PCDHA11, NFE2L1, TMEM144, CCN2,
MAST4, USP24, SLC17A5, TMEM116, GABARAPL1, ABCC10, SYT6, MIS18BP1, OTUD6B, UPF1, LYRM1, RPS10-NUDT3, AMIGO2, BZW1, NR2E1, DEPTOR, PLEKHG2, MAP4K2, OGDHL, CADM2, H4C6, NR4A3, ADISSP, NUS1, DNPEP,
ALKBH3, RHBDF2, SPDL1, CTPS2, MTG2, CFL2, CRLS1, APOH, C1orf122, ZNF292, VPS37A, CNOT1, CEMIP2, AKAP10, BLZF1, ALK, SLC38A9, LGALS8, TSPYL4, DIP2C, SCG3, ISCA1, YIPF4, NDUFS1, BRINP2,
NCOA4, FAR1, PCDHA4, MSRA, PRAG1, MYO6, OSTF1, TXN, DDX55, EXOC2, CCDC47, TRIM2, POU3F2, RAB3GAP1, SEPTIN9, FAM111A, ELAVL3, ERLEC1, KIAA1191, UNC80, NSUN6, KLHL13, DMD, CETN3, SLC45A3,
DHX32, FHL2, ZNF664, RINT1, TMX2-CTNND1, DOCK3, INPP4B, TSPYL2, TTC3, FGD4, METAP2, EXOSC9, RIOX1, TSPYL5, LPIN1, CCDC152, DCHS2, TMED10, CDK17, VPS29, GABRG2, RMI1, RABEP1, ZNF280D, HERC3,
STK38L, TMEM265, TIMM17A, FAM168A, HTT, RGS7BP, PRKCG, TUB, TMEM254, PPA1, ITPR2, FBXW9, NRP1, IL1A, RAB4A, YPEL2, DLGAP4, FAM135A, TBP, RORB, SGK1, PRTG, SLC26A2, GPR160, BCO1,
JADE2, LAMA3, NEURL1, ZHX3, CD2AP, COL12A1, ZMAT2, RAB11FIP4, DENND4A, DENND2B, CETN2, TRPC1, SEC62, PALM2AKAP2, ARID1B, MAML3, SYBU, NCR3LG1, TMEM268, NOS1AP, TARBP1, ZNF608, KDM5D, HEPACAM, OGFOD1,
CARNMT1, RNF31, IRAK3, ENSG00000289720, COXFA4L3, H2AZ2, EML5, UPF3B, FOXN2, ENSG00000285839, ORMDL2, MYO5B, MFAP1, LRRC41, ANKRD13A, PI4KA, LEPROTL1, MAP4K5, PCDHA3, BCAS1, PCNA, SLC16A10, CDHR2, SLC7A14, ASB2,
DNMT3B, EXOC6, KIF14, RAB11FIP3, H2AC7, NSMCE4A, ACTR1B, PCDHGB3, SLC9A2, SLC6A12, ENSG00000258539, GNB2, SLC7A7, CD40, ASB3, PLBD2, ZZEF1, DNAJC7, CH25H, UBE2W, XYLB, AFF3, ZNF169, SASH1, ENSG00000261147,
PRRC2B, ADAM11, LRP5, ENSG00000260729, POLR3G, RAD17, NYNRIN, TLR4, RAB2A, BLOC1S5, REV1, DNM3, CHL1, GNL2, TENM3, GRIK3, CPVL, APPL2, DNAJC17, TSPAN18, KIAA0586, ADHFE1, MITF, ZYG11B, DDX46,
ERCC4, SEPHS1, WBP1, SLC41A2, ENSG00000285708, PCDHA2, TTC21B, TMC4, MELTF, ARHGAP26, CIB1, METAP1, HSPBAP1, BEX2, CHMP3, PAFAH2, ZNF532, CHID1, INPPL1, VSIG1, PLK4, CSGALNACT2, TIAM2, DIP2B, UXS1,
MAN1A2, KRI1, TM7SF3, DVL1, PRP4K, WNK2, NEK9, ESYT1, CACNB4, ZDHHC21, WWP1, KLF8, TPP1, RAPGEF5, ENSG00000267618, CHPT1, NALCN, BTRC, ACTN2, LANCL3, NEMF, DPYSL3, DBN1, RPA1, E2F8,
JADE3, TMOD2, SLC1A2, POLI, DCUN1D5, CCAR1, ENSG00000272921, MAT2B, RECQL5, BTD, SRXN1, GDPD1, CLSTN2, RIMS1, DYNC2H1, ARHGEF17, FOXP4, MAK16, TRMT5, SLC7A2, NCOA3, MYO5C, FZD2, FLCN, KCNJ9,
MYH6, ENSG00000255508, SMARCA2, TMEM255A, ZBTB38, KCTD16, HECA, TANC1, PNMT, NCOA5, SNN, PPP3CB, TMUB2, MRPS17, HINT3, MSANTD3-TMEFF1, TESK1, AHCYL1, VSTM2L, IL2RB, ARMCX2, FAM91A1, CTNNB1, VASN, SEH1L,
SMG6, LOC128092253, OXCT1, JAZF1, DZIP1, IFT172, CLCN5, BBS1, EDNRA, ATG4B, EYA3, FRAS1, SRPK2, ST6GALNAC1, PRDM8, AKAP13, SERF2, SF3B1, PCDHGA4, ENSG00000284952, RBFA, ABHD13, ENSG00000256500, COG3, PMPCB,
FRMD6, NELFB, BRD8, RETREG1, RBFOX3, METTL25B, MAGI2, ZDHHC9, MTHFR, UBLCP1, GABRA1, RFC4, TMEM121, FGF1, PM20D2, CUL2, RPA3, CDAN1, GYS1, UQCRQ, ENSG00000288725, YIF1B, UNC79, ZNF587, OSGEPL1,
AOX1, MYO1B, PRKRA, KTI12, ARHGAP21, HNRNPA3, KIT, TIAM1, TTN, COL4A5, PTPRR, ERCC6L, ANKIB1, COL5A2, GFPT2, ATP2B4, B3GALT1, DCUN1D2, SUCLG1, OPCML, GRK3, BBX, HIBADH, CDH20, PLD6,
TDRKH, UQCR10, CHMP4B, FLRT2, CYBRD1, WDR19, SEMA5B, TERF1, CS, TMEM117, SEZ6L, ALG13, SLC8A1, ECHS1, SLC16A7, CPE, CNNM1, FLT4, PLEKHM3, RPL22L1, SMARCB1, CDH13, RHOBTB2, RPAP1, PCNX4,
PDE10A, VEGFA, SNRNP40, CFLAR, SYTL2, FAP, PPWD1, TIA1, NRROS, NKX3-1, INSIG2, SLC30A9, ITSN1, TPTE, AP5M1, SNRPD1, CD93, TCEA1, ARHGAP11B, TM2D2, OTUD1, PDE2A, TCF7, SLC29A1, SEC22B,
INPP1, UBE3C, ZBTB21, CANT1, ZMYM6, C3orf70, DDX1, RRAGD, PDPK1, SLC25A15, TTC39A, TBCE, RGPD8, PPAN, PEAK1, KANSL1L, U2SURP, FABP7, PLEKHA6, IFRD1, GOLGA5, TIGD3, THBD, LTN1, ZNF780A,
SRSF12, KICS2, DNAJB11, ENSG00000283952, PGGT1B, GTPBP1, MTMR6, ZC3H12C, ACER3, DPH3, TRIM32, RPS16, DENND6A, NDRG2, TRPC5, ZNF804A, CAP2, LRRC49, PLSCR4, NELL2, ADK, CNTNAP5, ZMAT1, CWC27, IP6K1,
SUPT3H, PABPC4, ATF2, LRIG2, HMGCLL1, TRAPPC12, RBFOX1, ANKRD13D, DPY19L1, MME, FBXO7, PCGF1, SEMA3E, POLDIP3, LRRC40, PLPPR1, ZHX2, RNGTT, CLSTN3, PTPRU, ARHGEF37, ZNF518B, UBE2N, SENP3-EIF4A1, SLITRK1,
ENSG00000286235, SIRT5, ANKRD28, CAMK2G, LUZP1, CIPC, AP2A2, SNTG1, GPR139, COLQ, UPF3A, ENSG00000283515, DENND2C, ARAP3, EIF3B, MNAT1, KCNT2, NEK7, NRBP1, ACSF2, NBEA, TMF1, PPP1CB, BTG3, CX3CR1,
KCTD3, UBE2V2, FMR1, ACSL4, DOCK1, SLC35D1, FMN1, TFR2, ZDHHC14, PCDHA7, GPR146, PIEZO2, TIMMDC1, TBC1D30, HOMEZ, CADPS, SGPP2, KIAA1217, SPATS2L, SLC35F1, GARS1, SNTB1, NEGR1, UFM1, ENSG00000258064,
HACD2, SSH3, DBF4, AQP4, ABCE1, MSANTD4, MAPKAPK3, ERG, COL5A1, ESCO1, MRPL22, GABBR1, TNS1, KSR2, SPG21, TTC39C, LARP1B, PRRG4, AMD1, BIN3, PINX1, SLC35B4, OPRL1, WIPF3, MTX3,
CDKN2AIP, FNIP2, GAD1, RNF24, POLA1, ACTA2, COL4A1, REPS2, PPP2R1B, TCF7L2, MADD, AASS, MFAP3L, DNAJC6, PIK3C3, EZH1, EHBP1, SNRNP27, AHCTF1, CNOT2, PLAT, PRELP, CDK5R1, RTF1, ZNF445,
AFF1, CNOT10, GLMN, JTB, TMEM176B, ENSG00000259164, SGK3, ATP2B3, ADCY9, TLCD3A, STT3B, ARPP21, ANGPTL1, DIP2A, ERGIC2, NCK2, CHRM3, PIP5K1B, PPP1R3D, STIM1, MKX, GREB1, PLS1, PCDHGB1, PNMA8A,
DMAP1, ZCCHC8, NAP1L4, POMK, H3C3, UVSSA, MGAT4C, CPED1, BRINP1, XIRP2, SLC30A5, MIGA1, MLIP, NSMF, CPB1, HS6ST3, PCDHGB2, ENSG00000261832, NEK2, LSG1, ZC3H13, FEZ2, ZFY, SLITRK5, CDC25A,
AKR1A1, ENSG00000283761, MRPS18C, TBC1D14, BRSK2, TMEM50A, SATB1, SMARCE1, SCN1A, TGFB2, DYRK1A, RGPD3, ANKS1B, PLPP4, NTN4, SYT4, CYP24A1, TRAK1, ENSG00000282034, SDCBP, HLF, HCCS, GRIA1, GABRA2, TMED3,
HPCAL4, DCC, FOXC1, ELP4, TUG1, SQLE, KIF2A, ADAP1, JARID2, APOOL, ARPC1A, ZNF667, STAT5B, SALL1, TAF15, SMAD3, SNX14, NTRK3, EEF1AKMT2, IL27RA, ENTPD1, JUND, TXNL4B, SLC7A8, RFT1,
PLXNA4, TRO, ELF2, PTPRD, STC1, RBM5, CEP350, UNC5A, GAS2L3, RTL5, SERPINF1, CASC3, WDFY3, CAT, GPR156, ALG9, PKIA, R3HDM1, MEF2A, P2RY13, DKK1, MYOZ3, JAK1, BOD1L1, SV2B,
KCTD6, PPP1R16B, LNX1, NIPSNAP1, GPRIN1, HECTD2, BICD2, C3orf80, RGPD6, GABRA5, REXO2, EPN1, KIF5C, TSNAX, ATP6AP1, PWP1, ZEB2, ABHD5, EPHB6, MMP16, PPP6R2, TAPT1, MPDZ, IFT81, ARMCX5-GPRASP2,
RPSA, RFX3, POGK, RGS5, ROBO1, COLGALT1, B3GALT2, RDM1, DLAT, NUDT1, SLK, JAG2, DUSP14, CTRC, STRBP, KIF1B, RFTN1, SEC63, CMKLR2, BICD1, M6PR, PCDHGB5, CHTF8, MVB12B, BLOC1S2,
AMMECR1L, ENSG00000288640, CMYA5, NAA50, STX16, RBMS1, ATP6V1H, HMBOX1, LRRTM1, AGGF1, TNFRSF12A, SESN1, NCAPG2, PCYOX1L, RNF207, PCDHB4, PIK3R2, C5orf15, KIAA1549L, PIGQ, POU3F3, PPFIBP1, ASTE1, FN3KRP, AXIN2,
MARS2, FASTKD3, FLT1, SNX4, TMEM128, SCG5, GTF2F2, TGDS, ZFYVE9, SPOCK2, VCPKMT, CA8, LRRC8D, RLIM, HMGB1, PTPRE, UBR2, DDAH1, PTPDC1, SH3GLB1, RSBN1L, GNAS, ERMARD, EI24, STYX,
LIMCH1, TTC28, LRP8, PAXIP1, PUS7L, HMOX2, PANK2, ST14, PREX1, RPS6KA5, LZTS1, TTLL7, AKAP17A, ZBTB11, ANO10, TAFA2, PSIP1, TAF13, MGST3, ENSG00000264187, ZNF8, NT5C2, KDM2B, YES1, CEP57,
KYAT1, NEUROD6, PPHLN1, MRPL42, SMIM48, VIPAS39, PPP1R3E, ZDHHC7, RPL36A-HNRNPH2, ATP8A2, KRR1, DPP10, ESR1, MAPK6, MACROH2A1, USP9X, PCDHGB7, NKRF, ZC3H11B, RUNX1T1, STARD7, XPOT, SH3BP2, BICRAL, ERLIN2,
PARN, INPP5F, GRPEL2, SLIT3, FUT8, DCAF12, RIMS3, CRYBG3, PDE4DIP, TARS2, CEMIP, SLC15A2, RXRA, XPR1, DNM1L, KBTBD2, ADGRV1, ZDHHC15, PREB, STXBP5L, CADM4, NECAB1, SLC9A7, FYN, DOK6,
HPS3, ARAP2, SPAG9, ITGB8, COG1, PSMA2, COPS8, CLIP3, UBE4A, DDI2, DCX, HERC4, MARK1, KCNH1, SERP1, SPARCL1, SLIT2, RRM2, LRRK2, GJC1, TBCCD1, DSTN, TSC22D3, COBLL1, CSGALNACT1,
AMPH, APPL1, IGSF9B, CBFA2T2, PEX5L, FAM124A, TOM1L1, HMGN3, NPHP3-ACAD11, ENSG00000285791, ENSG00000289027, STAG1, ATP5MC1, PPP1R11, EIF2AK3, PSKH1, AGL, AK4, SRSF10, LIMS1, NDUFB7, ACSL1, ZNF414, RDX, DCAF8,
DMXL2, ENSG00000291314, CNTNAP3B, RAB6C, HDAC4, RCOR3, ATG2A, TOX, CEP192, TMEM121B, XIRP1, GUCY1A1, FNDC3A, MOCS3, STXBP3, CNTN2, SNAP91, ABCB9, SDAD1, BNIP3L, PCDH9, PLXNA2, MAP1A, LYNX1, YBX2,
BCKDHB, RPE, RB1CC1, ZNF655, BAMBI, CCDC71L, ELP1, TSPAN12, NREP, AKAP6, GLI3, TLN2, RNF41, CTDP1, FBN2, DOCK9, TUT4, SH3BP5, SHANK2, DSC3, IQGAP2, PRRG1, C8orf44-SGK3, BUB1, TMEM205,
PPFIA1, PTPRZ1, NET1, FANCI, HAT1, MED14, FA2H, QRICH1, SORT1, RGS3, HECW2, COPB2, ORAI2, CBLN1, FCHSD2, ACTL6A, MPZL2, ARHGAP39, PAQR8, RPL27, SERTAD4, HTATSF1, SEPSECS, DCTN1, MTA3,
LMTK1, CALD1, JAKMIP2, PXK, CYFIP1, LEPROT, SIX4, CCDC136, NDUFS5, RRP15, PI15, STUB1, SETD5, EXOC3, COPB1, SORL1, ERBB3, ZNF512, USP15, CDC6, WASF1, ZNF436, EPHA6, MDGA2, ARFIP2,
C3, MCC, TFDP1, GRB2, TRIM33, BCL11B, TMEFF1, IQCB1, SYT11, SCAPER, YY1, ANKRD18B, DNAAF9, GABRB3, MRPL52, CUL1, TBC1D31, ETFA, DLGAP2, FAABTP, ABCA3, DYNC1I1, KCNJ8, FGF13, PPP1R3F,
RSAD2, PALM, ACTR3B, GNPAT, GPRC5B, CIAO1, PAICS, LCORL, TDRD3, STOX1, SNX18, KCTD5, CADM3, THOC5, RNF130, ADGRB3, ENSG00000267303, SERBP1, JPH4, PRMT8, DCAF1, SPRED2, ATF7IP, ENSG00000285991, ZBED4,
SCYL2, ADAMTS1, SFT2D1, ANKRD44, RNF19B, STAT1, LACC1, GRM3, ENSG00000289697, CAND2, TARS1, VPS11, RASGRF1, PIGB, MICU1, EEA1, PHAF1, MYEF2, FOXO1, ZC2HC1A, SOX11, IGSF8, C1orf21, COPG2, FBXO42,
OSGEP, FGFR1OP2, HPS5, TRMT10B, H4C13, TACC1, KCNK15, MAGED2, PCDHA8, PRUNE2, KPNA1, CLK1, STON1, HLTF, FGL2, SMIM18, KCNK10, DNER, LRSAM1, RHOQ, SIKE1, MYO9B, HAUS2, ACAD11, NCOA7,
NUDT3, C2CD3, SLC39A13, TBK1, ADAMTS15, ITPR1, USP47, DIS3, KRTAP2-3, MAPK14, MEST, MED12L, ANK2, TXNRD2, COL6A3, SUN2, DAAM1, RCBTB1, TADA2A, AGPAT5, RCL1, QTMAN, SOX21, FAM78B, TRIP12,
RNPC3, VPS13A, SLC31A1, HSPB6, MEIS2, CADPS2, BMI1, NDFIP2, SKIDA1, GPD2, GDPGP1, MRPL15, CAPN7, NUDC, KIF5A, CDK5RAP2, CHAF1B, LRRC4C, NRG2, STON1-GTF2A1L, TRAM2, UBL3, APOLD1, SATB2, PCDHGC5,
ST18, FAM131B, MYH14, ADAM22, ENSG00000272647, ENSG00000249773, CROT, PCDHGC4, HDHD3, TBC1D1, RNFT2, DZIP3, SMPDL3A, PAM, KIAA1586, WAC, PITPNM2, CDH2, GPC4, GDPD5, PNRC2, EMP2, HIVEP1, SPTBN2, MKKS,
PTPN1, DYNC1LI2, GRM5, ENSG00000255663, DPY19L3, SHLD1, GAS7, DRAXIN, MRS2, ATF1, FBXO25, NRAP, SGPP1, GLRB, NEDD4L, RAB33B, HECTD4, HMGB3, CEP57L1, GNPTAB, GSKIP, NDUFV1, ACSF3, LETMD1, CSRNP1,
FUT1, HABP4, ZNF84, GFOD1, RALYL, PTPRG, CAPN2, CHN1, TRAF3IP2, ENSG00000203546, ABCF2-H2BK1, FBN1, SPRYD3, ARMC9, SLC2A8, ENSG00000285589, PTPN11, VDAC1, TNKS2, SCUBE1, PIP4K2B, RNF169, RPS6KB1, SFT2D3, CCDC50,
PLCL1, FAM3C, IRF2BP1, BSN, MTMR2, ZFP91-CNTF, MFSD8, HSPA4, MYADML2, OBSCN, TBCK, LMBRD2, TEAD4, MTSS1, POLR1F, RNF126, KCNA4, PRKCI, PURA, RFX7, EPHA7, HSPA12A, ORMDL3, PLRG1, PAIP1,
TOMM70, MED28, FAT4, SMARCC1, SNRNP48, GBP4, FOXO3B, ATRNL1, AP4E1, INVS, AVL9, FOXO3, POLDIP2, SLC10A3, SMURF2, GRIN1, CEP83, PCDHGA2, ETV1, ENSG00000288591, BACE1, CCP110, TOPORS, KCNC3, PRDM1,
RNF175, PCLO, PRKCA, PEX12, FAM135B, KARS1, HOXA5, GRIN2B, ANLN, MED23, CAB39, EPHA3, NUDT4B, BLVRB, WDR55, TASOR, KLHL3, G6PC2, TACC2, GPT2, RASL10B, VWA5A, MBTPS2, RGS16, SLC22A3,
TAX1BP3, MAP3K20, RGS17, SNX24, PNRC1, TBC1D23, PKP1, REG1A, PRKAA2, LGI2, ERP44, ENSG00000285827, GNPNAT1, ME2, MPC2, TSTD2, THADA, TAF9B, ICA1, PCDHAC1, IKZF4, FSD1L, ADPRH, GOLM1, ZNF14,
CHORDC1, KIAA1549, DOCK7, PAAF1, MORF4L2, FAXC, NOCT, SLC25A24, BAZ2B, ZMYND11, RAD51C, LY75, SLC25A19, ENSG00000271698, AUTS2, STOML1, SPRY1, TAX1BP1, PGM3, MMADHC, PDE8B, CACNA2D2, ASPN, MRPS23, TAF1,
CHST7, DIRAS3, NAA35, CKAP5, PSEN1, UNC13C, CHUK, GPR137C, SEMA6C, HTR2C, CDCA4, CPLX1, LIN7A, SLF2, STK10, TNXB, NOTCH4, USP16, MRPL30, ENSG00000283149, PTP4A1, TGIF1, PRNP, ENDOD1, GUCY1A2,
CDKN2D, YEATS4, NAPB, TLK2, VPS8, RET, AQR, DEPDC1B, SKAP2, RBM23, PPP2R2B, MARF1, SHMT1, MIGA2, MIA2, ZNF778, GABRA3, CEP126, FIG4, RNFT1, ZNF441, TTC39B, SNX13, RPAP2, SLC8A2,
MARCHF4, TIPRL, LRCH3, PDE1B, MAPK1IP1L, EPS15, SLC35B2, TTLL11, PAPOLG, CGAS, ZC3H15, IPO8, SH3GLB2, CKAP2L, ZNF407, GPX8, CERK, ATP8A1, ZIC2, GBE1, JOSD1, TVP23C-CDRT4, EPC1, MAL2, PTAR1,
PRLR, RHOG, VEGFC, FILIP1L, TP53, SNUPN, IL17RD, HEXA, SPARC, AATF, RSC1A1, YTHDF1, MAPRE3, KIF26A, NEXMIF, ZHX1, MYPN, COMMD7, BCHE, MTA1, AHDC1, EIF4E, KIF11, ZNF594, PRMT5,
GNAI1, IVNS1ABP, CYRIA, SYNRG, TSC1, PSMA5, ABCA5, RFFL, HADH, TSPAN5, MYNN, UBE2B, RP2, NT5DC1, BEND4, RYR2, NOVA1, IRX3, GRM1, CIT, PREX2, NADSYN1, CTNND2, SIRT1, PIK3C2B,
RBPMS, C1QL3, CELSR3, CASP2, CISD1, TPD52L1, SNAP29, ACP6, IL17RA, MAMDC2, FASTKD5, NCAPD3, RBBP7, CLPX, EPB41L1, NCKAP5, FOXP2, SLC4A7, CSRNP3, ZNF234, UBE2E2, ING3, ATP6V0A1, TSHZ2, RBM26,
ENSG00000250264, PCDHAC2, AKAP12, ZFP1, CCPG1, ADORA1, PHF3, HID1, NFKBIZ, MCPH1, FBXW11, SETMAR, SPECC1, NCOR2, FERMT2, RAP1GDS1, PRR13, HEXB, OPRD1, DTNBP1, INO80B-WBP1, CTSL, CDH12, SMG7, ID1,
ASB7, SOBP, LRFN5, DOP1A, EXOC6B, DENND5B, ATXN10, DHTKD1, NAGLU, CFAP97, TRIB2, PABPC4L, SLC41A3, GLIPR1, APPBP2, COL1A2, PPIP5K2, TMED8, PEMT, FBXL16, ARHGAP11A-SCG5, KCTD12, RFK, EIF4E3, ENSG00000285779,
PEG3, BRF1, TRIM39-RPP21, NUP210L, DGKA, ZNF592, ZNHIT2, LYSMD2, CYCS, KIAA2013, LIG3, SV2A, ARID5A, LONP2, TRIM37, SLC2A13, SNX11, ZNF611, ZNF521, MYH10, C6orf89, HAS2, TNFSF10, PLAA, USP9Y,
SYNCRIP, FMNL2, BLTP1, ACVR1, CEP76, ATPSCKMT, FBXO31, WWC2, RNF44, SLC33A1, INTS7, WDR17, CWC25, SEC61B, LZTFL1, ATP1A2, SH3PXD2A, MYL12A, PPID, CMBL, NCALD, ATP6V1A, KIF1A, ZNHIT6, PLEKHG5,
ZNF57, ANO3, SCN4B, LMBRD1, FAXDC2, RBM24, CREB1, INTS6, SET, KRT222, TGFB1I1, SNX12, CACNB2, CISD2, NOL11, ENSG00000255339, SYT14, SKP1, PCDHGA9, ZNF516, UBE3B, NRXN1, SLC18B1, LRP12, SORBS2,
ENPP2, GUF1, WDR13, BECN1, SLU7, HNRNPF, ITFG1, LARP4B, PTGS2, SLC2A9, RNF149

Targets supported by HITS-CLIP, PAR-CLIP (1405):
AAK1, AAR2, AARS2, AASDHPPT, ABCA1, ABHD2, ABL2, ACAD9, ACP1, ACSL3, ACTN1, ACTR2, ACVR2A, ACVR2B, ADAM17, ADAR, ADARB1, ADD1, ADGRA3, ADGRE5, ADGRL1, ADGRL2, ADIPOR2, ADRM1, ADSS2,
AEN, AFF4, AFTPH, AGO1, AGPAT1, AGPAT3, AHNAK2, AKAP11, AKAP9, AKIRIN1, ALDH3A2, ALG2, ALG8, ALKBH5, ALYREF, AMFR, ANKFY1, ANKRD11, ANKRD42, ANKRD46, ANKS1A, ANP32A, ANP32E, ANTXR1, ANXA11,
ANXA6, AP1AR, AP1B1, AP1G1, AP1S1, AP2B1, AP2M1, AP3B1, AP3M1, AP4B1, AP5B1, APBB2, APC, APEX1, API5, APLP2, APOBEC3C, APP, APRT, ARCN1, ARF1, ARF3, ARF6, ARFGEF3, ARFIP1,
ARHGAP11A, ARHGAP18, ARHGAP35, ARHGAP5, ARHGEF7, ARID3A, ARID5B, ARIH2, ARK2N, ARL2BP, ARL5B, ARLN, ARNT, ARPC5, ASAP1, ASAP2, ASCC2, ASCC3, ASF1B, ASH1L, ASH2L, ASIC3, ASPHD1, ASXL1, ATAD2,
ATG5, ATL3, ATM, ATN1, ATP2C1, ATP5MC3, ATP5PD, ATP6V0A2, ATP6V1G1, ATPAF1, ATR, ATXN1, ATXN1L, AUP1, AXIN1, B4GALT4, B4GALT6, BABAM2, BAG4, BAG6, BAHD1, BANF1, BAZ1B, BCAP31, BCAT1,
BCL2, BCL7B, BCOR, BFAR, BLM, BLTP2, BMPR2, BNIP2, BNIP3, BORA, BPNT2, BRD1, BRD2, BRD3, BROX, BRWD1, BTBD3, BTBD7, BTF3, BTG1, BUB3, BZW2, C18orf32, C5orf22, C5orf24,
C8orf82, CA12, CABYR, CAD, CALCOCO2, CALM1, CALU, CAMSAP1, CAMTA1, CANX, CAP1, CAPRIN1, CASKIN2, CAVIN1, CBX1, CBX3, CBX5, CCDC6, CCDC82, CCNA2, CCNB2, CCND2, CCNI, CCNJ, CCNT1,
CCNY, CCT7, CD276, CD59, CD63, CDC123, CDC42BPA, CDC42SE1, CDCA2, CDH1, CDK1, CDK13, CDK5RAP1, CDV3, CEBPG, CELF1, CENPB, CENPF, CEP68, CEP97, CEPT1, CERS2, CGN, CHD2, CHD7,
CHD8, CHD9, CHERP, CHML, CHMP2B, CHSY1, CKS2, CLASP2, CLCN3, CLMN, CLN3, CLOCK, CLUH, CMTR2, CNBP, CNDP2, CNNM4, CNOT4, CNOT6, CNOT6L, CNOT7, CNPPD1, CNTNAP1, COL18A1, COQ10B,
CORO1C, COX15, CPD, CPEB2, CPEB3, CPEB4, CPNE1, CPNE3, CPS1, CPSF2, CREB3L4, CREB5, CREBRF, CRIM1, CRTC2, CRYBG1, CSDE1, CSE1L, CSF1, CSNK1A1, CSNK1D, CSNK1G1, CSNK2A1, CSNK2A2, CSNK2B,
CSTF1, CSTPP1, CTCF, CTDSPL2, CTIF, CTNND1, CTPS1, CTSB, CTSH, CTSS, CUL5, CUTA, CXCR4, CXXC4, CYB561, CYFIP2, CYP1B1, CYP4V2, DAG1, DBI, DBNDD2, DCAF16, DCAF5, DCK, DCP1A,
DCP2, DCTN2, DCTN3, DCTN4, DCUN1D4, DDB1, DDR1, DDX24, DDX39B, DDX3X, DDX3Y, DDX42, DDX5, DDX54, DDX6, DEAF1, DEDD, DENND5A, DERL1, DESI1, DESI2, DGLUCY, DHDDS, DHRS2, DHX15,
DHX33, DHX9, DICER1, DISP1, DLG5, DLX1, DMTF1, DNAJA2, DNAJA4, DNAJB14, DNAJB6, DNAJB9, DNAJC11, DNAJC13, DNAJC14, DOCK5, DOT1L, DPH2, DPM2, DPYSL2, DR1, DROSHA, DSC2, DSEL, DSTYK,
DTX3, DUSP16, DYNLRB1, E2F2, E2F3, E2F7, ECE1, EDEM3, EDIL3, EDRF1, EEF2K, EEIG1, EFTUD2, EGFR, EID1, EIF1AX, EIF2B1, EIF3A, EIF3E, EIF3M, EIF4A1, EIF4A3, EIF4G3, EIF5, ELAVL1,
ELF4, ELFN2, ELK4, ELMO1, ELOA, ELOVL5, ELOVL6, EMILIN2, EMSY, ENO1, ENSG00000256349, ENSG00000270299, ENSG00000284292, ENTR1, ENY2, EPAS1, EPB41L4A, EPC2, EPM2AIP1, EPN2, ERBIN, ERC1, ERMP1, ESYT2, ETF1,
ETNK1, ETS1, ETS2, ETV5, EVI2A, EXO1, EXOC8, EXTL3, EZR, FADS1, FAF2, FAM13B, FAM171B, FAM20B, FAM222B, FAM53B, FANCB, FANCF, FASN, FASTKD4, FAT1, FBXL17, FBXO11, FBXO30, FBXO33,
FBXO45, FBXW2, FBXW7, FDX1, FEM1C, FEZ1, FGFR1, FKBP1A, FKBP1C, FKBP5, FNDC3B, FNIP1, FOCAD, FOS, FOXJ3, FOXM1, FOXN3, FOXP1, FRMD4A, FRS2, FRYL, FTO, FUBP3, FUNDC1, FURIN,
FUS, FZD3, FZD4, FZD6, G2E3, G3BP1, G3BP2, GABARAPL2, GABPB2, GALNT10, GAPVD1, GARRE1, GATA2, GATAD1, GATAD2A, GBF1, GCN1, GDA, GDE1, GDI1, GEMIN5, GET4, GFRA1, GGA3, GGNBP2,
GGPS1, GHITM, GID8, GINS2, GIT1, GLCCI1, GLIS2, GLS, GLUD1, GMEB2, GMFB, GNA12, GNA13, GNAQ, GNG12, GOLGA3, GOLGA4, GOLGB1, GOLT1B, GON4L, GPBP1, GPCPD1, GPER1, GPR180, GPR63,
GPRC5A, GPRIN3, GPSM3, GRAMD1A, GRB10, GRB7, GRK2, GRSF1, GSK3B, GTF2A1, GTF2I, GTF3C1, GTF3C4, GTPBP10, H3-3B, H4C2, HACE1, HAPSTR1, HAX1, HEATR1, HELLS, HELQ, HELZ, HERC1, HERPUD1,
HEY1, HIPK1, HIPK3, HIVEP2, HLA-DPA1, HLA-DRB5, HMG20B, HMGA1, HMGB2, HNRNPA0, HNRNPA2B1, HNRNPAB, HNRNPC, HNRNPD, HNRNPH1, HNRNPH2, HNRNPH3, HNRNPK, HNRNPL, HNRNPM, HNRNPUL1, HP, HP1BP3, HS2ST1, HSP90B1,
HSPA4L, HSPD1, HSPH1, HUWE1, HYCC2, IBTK, ICMT, IER2, IFNGR1, IGF1R, IGFBP4, IGSF3, IL6ST, ILF2, IMMT, INO80D, INSIG1, INSR, INTS1, IPMK, IPO11, IPO5, IPO7, IQSEC1, IQSEC2,
IREB2, ITCH, ITGAE, ITPK1, ITSN2, JADE1, KANK2, KANSL1, KAT2A, KAT6B, KBTBD6, KBTBD7, KCMF1, KCNAB2, KCNQ3, KDM3B, KDM4A, KDM5A, KDM5B, KDM6B, KDM7A, KHDC4, KHDRBS3, KIAA0513, KIAA0930,
KIDINS220, KIF18B, KIF21A, KIF23, KIF5B, KITLG, KLF12, KLF5, KLF7, KLHDC10, KLHL11, KLHL15, KLHL18, KLHL20, KLHL36, KLHL42, KLHL8, KLHL9, KMT2C, KMT5B, KNTC1, KPNA5, KRIT1, KTN1, LAGE3,
LAMB2, LARP1, LARP4, LASP1, LATS1, LATS2, LBR, LCOR, LEMD3, LEO1, LGR4, LIMA1, LIN7C, LIPH, LIX1L, LMBR1, LMO7, LMTK2, LNPEP, LOC128125822, LONRF1, LPGAT1, LPP, LRP11, LRRC57,
LRRC58, LRRC8A, LRRN1, LSM11, LSM14B, LTBP4, LUC7L2, LUC7L3, LYSMD3, MACF1, MAF1, MAFB, MAFG, MAML2, MAN2A2, MANEA, MANSC1, MAP2K4, MAP3K11, MAP3K7, MAP3K9, MAP4, MAPK8, MARCHF6, MARCHF7,
MARCKS, MAST3, MASTL, MAVS, MBD4, MBNL1, MBOAT7, MBTPS1, MCL1, MCM3, MCM8, MDC1, MDK, MED1, MED25, MEGF9, MESD, METTL16, MEX3A, MEX3B, MFF, MFSD11, MFSD12, MGA, MGAT5,
MGAT5B, MICAL2, MKLN1, MLEC, MLLT10, MLLT3, MLPH, MMUT, MPHOSPH8, MPRIP, MRE11, MRPS18B, MRPS35, MRRF, MSH6, MSI2, MSL1, MSL2, MTDH, MTHFD2, MTMR1, MTMR4, MTMR9, MTO1, MTPN,
MTUS1, MUC5B, MVP, MXI1, MYADM, MYH9, MYL12B, MYO10, MYO18A, MYO1C, MYO9A, MYPOP, MZT1, NAA30, NAB1, NAP1L1, NAP1L5, NAPA, NAV1, NBEAL2, NBN, NCBP2, NCK1, NCKAP1, NCOA1,
NCOA6, NCOR1, NCS1, NDFIP1, NDRG3, NDUFAF4, NDUFB5, NDUFB8, NEDD4, NEMP1, NFATC2, NFATC3, NFE2L2, NFIB, NFIX, NFKB1, NFYA, NHLRC2, NIN, NIPA2, NIPBL, NIT1, NLK, NMT1, NNT,
NOL6, NOLC1, NONO, NOP14, NOP9, NPAS2, NPC1, NQO2, NR1D2, NR1H2, NR2C1, NR2C2, NR2F2, NR3C1, NR4A1, NRIP1, NRN1, NRXN3, NSD2, NSD3, NSFL1C, NSMCE1, NSUN3, NT5DC2, NUDT21,
NUMA1, NUP155, NUP50, NUP58, NUP62, NUP98, NXPH4, OAS2, OAZ1, ODC1, OGDH, OGFRL1, ORC5, OSBP, OSBPL8, OTUD7B, OTX1, OXR1, P4HB, PABIR2, PABPC3, PACS1, PAF1, PAFAH1B1, PAG1,
PAK2, PALS1, PAPOLA, PAPPA, PAQR7, PARP14, PAXBP1, PBRM1, PCDHA9, PCDHGA1, PCDHGB6, PCGF5, PCM1, PCMT1, PCNP, PCNX3, PDHA1, PDIA4, PDIA6, PDLIM1, PDS5A, PEA15, PEG10, PELI1, PELP1,
PEX5, PFKFB3, PFKP, PFN1, PGAP4, PGD, PGK1, PGM1, PGM2L1, PHACTR2, PHACTR4, PHB1, PHF13, PHF20, PHF20L1, PHF21A, PHF6, PHF8, PHLPP1, PHLPP2, PIGS, PIGT, PIK3CA, PIK3R1, PIK3R3,
PJA2, PKD1, PLAG1, PLAGL1, PLAGL2, PLEKHA5, PLK3, PLOD1, PLPP6, PLS3, PMEPA1, PNN, POFUT3, POGLUT3, POGZ, POLD2, POLE3, POLG, POLR1B, POLR2B, POM121C, PPIG, PPM1A, PPM1D, PPP1R10

microRNA: hsa-miR-320a-3p
